G75607BQ
Homo sapiens, Enrichr library GlyGen Glycosylated Proteins 2022

Set type: proteins carrying a glycan
Resource: https://www.glygen.org/

Genes (19):
- CD276 (CD276 molecule)
- CD59 (CD59 molecule (CD59 blood group))
- CLU (clusterin)
- CNN3 (calponin 3)
- DSG2 (desmoglein 2)
- GLG1 (golgi glycoprotein 1)
- GOLM1 (golgi membrane protein 1)
- HNRNPA3 (heterogeneous nuclear ribonucleoprotein A3)
- LAMP1 (lysosome associated membrane protein 1)
- LTBP1 (latent transforming growth factor beta binding protein 1)
- LUM (lumican)
- PIGR (polymeric immunoglobulin receptor)
- PRELP (proline and arginine rich end leucine rich repeat protein)
- PSAP (prosaposin)
- PTGDS (prostaglandin D2 synthase)
- SERPINA1 (serpin family A member 1)
- SERPING1 (serpin family G member 1)
- TIMP1 (TIMP metallopeptidase inhibitor 1)
- UMOD (uromodulin)
